# regulation of establishment of blood-brain barrier

Organism: Homo sapiens
Source: Gene Ontology annotations
Aspect: biological process
Evidence codes: IEA electronic annotation; ISS sequence or structural similarity

Any process that modulates the rate, frequency or extent of the establishment of the blood-brain barrier, a selectively permeable structural and functional barrier that exists between the capillaries and the brain.

Genes annotated directly (2):
- ADGRA2 (adhesion G protein-coupled receptor A2): involved in, ISS
- RECK (reversion inducing cysteine rich protein with kazal motifs): involved in, IEA

Further genes annotated to more specific terms (1):
TTPA

Identifier: GO:0090210
Synonyms: regulation of establishment of BBB
Parent terms: is a regulation of cell development
Regulates: regulates establishment of blood-brain barrier
Child terms with annotated genes: negative regulation of establishment of blood-brain barrier (1)
